# RREB1 (ras responsive element binding protein 1)

Organism: Homo sapiens
Source: ChEA3 tissue library, fibroblast
Content: genes co-expressed with the factor in samples of this tissue

Co-expressed genes (300):
CD3G, ZNF66, TRIM72, GPR35, SUZ12P1, PGBD4, SCUBE1, SFI1, ZSWIM1, SLC25A48, CDKL1, ANKRD13D, RP11-10O17.1, CELF5, LMO3, PPIL6, ZNF333, RHD, HLA-DQA1, USF1, GCM1, DPP6, RPS3AP46, ZNF652, CNR2,
CELF4, MTHFD2P1, GPLD1, CFAP157, CYP3A5, DAW1, EMX2, LRRC37A, C16orf54, SULT1A1, MPZL3, ALG14, HMGN1P14, ZNF578, MS4A2, AC091493.1, ELAVL3, TRIM41, SERAC1, ZNF268, OPRK1, LLNLF-187D8.1, EFR3B, ZNF320, H2BC26,
SLC26A4, PCDHB1, CCNC, MON1B, PCDH17, KCNMB1, MIA2, NIFKP4, SAMD12, MARVELD3, MDGA2, ZBTB25, RSRC1, STARD9, PTGIR, TIPE1, GPATCH2, ZNF891, RP11-451G4.2, ACSF3, MSX1, RP11-503N18.5, ADNP, DNASE1, PCDHGB6,
HIF3A, MYH7B, ZNF414, RAB12, AC083899.1, C4orf36, GNPTAB, SRSF4, DCUN1D3, FMR1, CACNA1A, GRM3, STK31, HINT3, AMER3, ZNF70, FBXL17, MIGA1, POU2F3, LTB4R, U2AF1L4, BCDIN3D, PPM1N, USP27X, FBXO48,
METTL16, GDPGP1, RP5-994D16.11, RP11-628J14.1, HOOK2, RP11-350G24.2, CNKSR2, PDE11A, SRGAP2B, METTL21A, FGF18, ABC7-42418200C9.1, FOXB1, ZNF397, HNRNPA1P54, HNF1B, TIMM50, STRIP2, MAPKBP1, ZNF483, EMP2, ANKS4B, ELAPOR1, SIX3, SLC29A4,
CTD-2062F14.2, GPR85, TNIP3, ZNF527, CCNDBP1, FGF8, DOK2, HAUS5, ICA1L, CACNA1E, PPIAL4G, CCR4, KYNU, ZBTB20, RP11-113I24.1, SHISA9, XKR4, INTS6, MIR9-1HG, FAR2P1, LYPD4, RND1, ZDHHC15, GPR157, KXD1,
RP1-34L19.1, PCDH9, TRPM4, SLITRK4, LGI1, ZNF200, KLHL33, RP11-43P5.1, LRRC4C, KCNJ3, AFMID, KLRD1, CACNA1D, RP11-93O17.2, ARID3A, SIAE, RP11-473P24.2, PEAK3, HTATSF1P1, ITGAX, PIGX, ATP8A2, CD226, SENP2, ZNF506,
NOVA1, ZNF688, KLHL30, FAM76A, TRIM38, SPATA4, NUGGC, ABCD4, DAAM1, ERBB3, C6orf132, BPNT1, TIAL1, MYOG, RPS6KA5, SHOX, KIAA1210, KCNJ15, IL1RAPL1, CICP27, FAM110D, KB-1980E6.2, LANCL3, NEK5, TOX4,
ZNF26, PER2, FUT2, DCLRE1C, TTC7B, PIAS2, UBTFL9, LILRA5, PARP15, DR1, DNAL1, ZNF285, MOGAT3, MS4A10, BTBD7P1, DLX6, SLC16A10, AC008686.1, TNFRSF25, VAMP2, NOCT, SYT12, RASEF, CTD-2369P2.10, EYA1,
TCEANC, GPALPP1, SYT14, ADRB1, ARIH1, ZNF778, PPARA, KIF3B, GRIA4, AP1M1, AC002429.5, PPIE, ZNF284, UBTFL11, RND2, SDC3, RNASE10, KLLN, ZNF445, SHROOM1, MEIOC, ERCC4, SSH1, AC004386.4, TTC39C,
RSKR, RP11-192H23.4, NPFFR1, RAB2B, DPY19L2P2, RP11-44M6.3, TNFRSF13C, UNC80, ASB3, SLC25A16, IL5RA, CCDC180, SCLY, KAT8, STXBP4, KANK1, ZNG1E, DCP1A, PGM5P2, PAK3, LIPH, NOS1AP, ADAMTSL3, SPATA17, RP11-334E6.2,
FKBP9P1, TNRC6B, RPS6KA6, ADGRF1, PAX6, ETV3, ZC2HC1C, STAG2, PCNX2, SP110, TTLL5, GSTO2, C10orf67, ARHGEF9, HOMER2, ZNF546, FOXP2, EFCAB11, SLITRK1, INO80C, BTN3A2, ZC3H11D, HNRNPA1P40, NPAS3, FAM234B
